Organism: Homo sapiens
Source: ChEA3 tissue library, urinary
Content: genes co-expressed with the factor in samples of this tissue

Co-expressed genes (300):
ZNF160 ZNF211 ZNF528 ZNF418 ZNF135 ZNF83 ZNF433 ZNF439 ZNF586 ZNF776 ZNF558 ZNF808 PCMTD2 ZNF577 ZNF154 ZNF43 ZNF880 ZNF248 ZNF700 ZBED5 ZNF33A ZMYM2 RP11-255H23.2 NPIPB5 ZNF559
ZNF84 IPO5P1 ZNF91 PBX1 AHSA2P ZNF415 MLH3 PCGF3 ARMCX4 ZNF561 ZNF417 DGLUCY ZNF132 ZNF551 SLC35E2B TMEM198B ZNF266 SPG11 ZNF441 ZNF140 ZNF44 TP53BP1 ZNF846 FAM111A TIA1
ZNF33B ZNF836 CASD1 RP11-22B10.3 RP11-1023L17.1 EPM2AIP1 ZNF141 ZNF69 RSRP1 ZNF559-ZNF177 GTF2I ADNP FAM219B ZNF544 TSHZ2 HOXB3 MZF1 ZNF10 NOL4L TP53INP1 PLEKHG1 BNIP3P26 MAML3 SDR42E1 ZNF610
ZBTB1 POLI ZNF440 ZNF611 ZNF93 ZNF627 ZNF780B ZNF662 ANKRD10 RBM5 STK32A TBX3 CMYA5 WASH5P ZNF254 RASA4 ZNF320 ZFP3 PSMD10P1 CYP19A1 GTF2IRD2B ZNF827 ZNF682 ZNF587B ENOSF1
SLC68A2P MAPK10 ZNF816 ZNF334 TRIM13 BAZ2B MECOM CTD-2331H12.5 RP11-124L9.2 ZNF75D ZNF493 RP11-507K12.1 CHD9 ZNF814 TMEM260 ATOSA FNTA CCSER1 TBC1D5 OGA MTCYBP23 ARID2 PPP1R11P2 POGZ MARK3P1
ZNF542P CACNB2 ATF7IP DNAAF9 ZNF252P FRY KIF28P SCAF11 ZNF443 NAIP ZNF292 TTC17 MSI2 AP000769.1 KRTAP5-7 GPRASP1 NBPF11 MARF1 VN1R1 ERMARD TRIM17 POLR2J2 SMG1P1 RP11-420A21.1 ZNF564
BNIP3P10 JMJD7-PLA2G4B ZNF606 NBPF12 MCTP2 RP1-315G1.1 ZNF525 ZFP62 ZNF75BP ZNF649 RP11-556O9.4 INTS3 ZKSCAN1 IGF2 DTWD1 SETMAR NPIPA1 RNF19A ZNF280D ZNF134 RAB11FIP1P1 REL USP3 RALGPS1 ANKRD50
KMT5B NFAT5 CSRNP2 ZNF875 FBXW8 TTLL3 EFS ZNF552 VPS13C SEMA6A ZNF253 ZNF133 CTD-2062A1.2 GTF2IP1 RCBTB2 BPTF RBM6 USP31 SPIN2A OGT ZNF626 SPDYE8 HMBOX1 AC006116.20 AC008746.5
ARID1B RPL31P58 ZNF321P DNMT3A VPS39 ATP9A AC004893.10 TBCK ZNF708 LONP2 ZFP28 ZNF737 OSR1 ZNF772 CFAP44 RP11-629O1.3 PLPP5 NOTCH2NLA MLYCD DSPP USP34 ZNF277 DYNC1LI2 AP000347.2 TCF12
ZNF33BP1 SMAD4 NRIP2 LPAR6 RP11-488L18.4 ZNF785 CCT6A3P BNIP3P8 ZNF518A RP11-89K10.2 CTDSP2 DCAF5 RP11-712L6.8 HECTD2 SERINC5 ZNF605 ZNF354C DIP2C-AS1 ZNF436 ARSD PDE10A DGKH TSPOAP1 CTD-2553L13.7 NREP
RP11-925D8.1 DMP1 MTND5P32 ZNF600 GSTO2 OMG ACTR3C KAT6B PFN1P2 TET2 LNPEP PCDHB14 DDX3P1 STON2 BNIP3P39 MCF2L NDUFS5P1 PABPC1L APPL2 ZNF571 ACP6 SCGB2B3P PTPN13 SPDYE16 UGT1A13P
GOLGA6L9 GAPDHP42 TMEM168 DDX3P2 RP11-631M21.7 H6PD RP1-95L4.2 NUMA1 TSC1 SLIT3 LRRC37A3 RP11-332O19.2 DOCK1 TANC2 NDUFA9P1 ZNF701 RP11-180P8.5 LRRC37A2 BNIP3P25 FBXO25 ZNF442 KARS1P1 SNX1 ECHDC2 GSDMB

Transcription factor: ZNF671 (zinc finger protein 671)
